Organism: Mus musculus
Source: MSigDB 2026.2.Mm, GO biological process

Members (155):
Gnas, Kif5b, Psmd9, Nr1h4, Gip, Lif, Arhgef7, Crh, Nr0b2, Glud1, Apln, Fga, Agt, Jak2, Nnat, Fto, Crhr1, Slc2a2, Pla2g6, Rbp4, Egfr, Dynll1, Abcc8, Tfr2, Stx4a,
Ghrl, Ffar4, Pfkm, Ghrhr, Ppp3cb, Ucn3, Hif1a, Hfe, Serp1, Arrb1, Trpm2, Nkx6-1, Aacs, Nadk, S100a8, Fgb, Sybu, Cacng4, Gcg, Acsl4, Gja1, Mpc2, Tcf7l2, Oxct1, Rph3al,
Abat, Ncoa6, Drd2, Cacna1c, Hcfc1, Irs2, Slc30a8, Myh9, Rab8b, Glp1r, Gprc6a, Tardbp, Osbp, Myrip, Rfx6, Trpa1, Mrgpre, Cd38, Isl1, Lrrc8a, Adora1, Aldoa, Casr, Sirt6, Trpm5,
Adcyap1, Neurod1, Pdx1, Clcf1, Nlgn2, Ucn, Itsn1, Gpld1, Grp, Baiap3, Glrx, Blk, Cckbr, Gm28040, Ffar1, Pfkfb1, Lrp1, Lepr, Camp, Capn10, Trpm4, Gck, Atg7, Pfkfb2, Cacna2d1,
Vsnl1, Camk2n1, Abcg1, Selenot, Cckar, Cacna1d, Ghrh, Mcu, Sirt1, Cask, Ptger4, Pck2, Sct, Irs1, Cacna1e, Slc25a12, Aimp1, Nmu, Bglap2, Cartpt, Prkd1, Ppard, Fgg, Sox4, Pex5l,
Tnfsf11, Gpr68, Rasl10b, Bad, Doc2b, Ptger3, Trh, Mlxipl, Prkn, Rac1, Efna5, Ecrg4, Adcy8, Oga, Sirt3, C1qtnf12, Prkce, Crhr2, Tm7sf3, Hnf1a, Glul, Gpr39, Gper1, S100a9, Gabbr1,
Gpr27, Gipr, Ildr1, Tunar, C2cd2l

Gene list: GOBP_POSITIVE_REGULATION_OF_PEPTIDE_SECRETION
positive regulation of peptide secretion
Exact source: GO:0002793
